# ammonia-lyase activity

Organism: Canis lupus familiaris
Source: Gene Ontology annotations
Aspect: molecular function
Evidence codes: IEA electronic annotation

Catalysis of the release of ammonia by the cleavage of a carbon-nitrogen bond or the reverse reaction with ammonia as a substrate.

Genes annotated directly (1):
- HAL (histidine ammonia-lyase): enables, IEA

Further genes annotated to more specific terms (5):
- A0A8I3MNV6
- FTCD (formimidoyltransferase cyclodeaminase)
- SDS (serine dehydratase)
- SDSL (serine dehydratase like)
- SGSM2 (small G protein signaling modulator 2)

Identifier: GO:0016841
Parent terms: is a carbon-nitrogen lyase activity
Child terms with annotated genes: L-serine ammonia-lyase activity (4); histidine ammonia-lyase activity (1); threonine deaminase activity (2); D-serine ammonia-lyase activity (1); formimidoyltetrahydrofolate cyclodeaminase activity (1)
